# Delayed closure of the soft spot on the skull

Organism: Homo sapiens
Source: Enrichr library DisGeNET
Set type: genes associated with a disease
Resource: https://www.disgenet.org

Genes (18):
- TBCE (tubulin folding cofactor E)
- MMP2 (matrix metallopeptidase 2)
- MED12 (mediator complex subunit 12)
- FLNA (filamin A)
- AMER1 (APC membrane recruitment protein 1)
- SEC23A (SEC23 homolog A, COPII component)
- NLRC4 (NLR family CARD domain containing 4)
- BANF1 (barrier to autointegration nuclear assembly factor 1)
- ADAMTS2 (ADAM metallopeptidase with thrombospondin type 1 motif 2)
- ASPA (aspartoacylase)
- FAM111A (FAM111 trypsin like peptidase A)
- RPS6KA3 (ribosomal protein S6 kinase A3)
- ATP6V1E1 (ATPase H+ transporting V1 subunit E1)
- PEX14 (peroxisomal biogenesis factor 14)
- ATP6V1A (ATPase H+ transporting V1 subunit A)
- NLRP3 (NLR family pyrin domain containing 3)
- PEX19 (peroxisomal biogenesis factor 19)
- ATP6V0A2 (ATPase H+ transporting V0 subunit a2)
